Organism: Xenopus tropicalis
Source: Alliance of Genome Resources disease annotations
Evidence codes: IEA electronic annotation

Associated genes (1):
- casp10 (caspase 10): implicated via orthology, IEA based on CASP10 (Hsa)

Disease: autoimmune lymphoproliferative syndrome type 2A
An autoimmune lymphoproliferative syndrome that has material basis in mutation in the CASP10 gene.
Identifier: DOID:0110115
Synonyms: ALPS2; ALPS2A; autoimmune lymphoproliferative syndrome type II; autoimmune lymphoproliferative syndrome type IIA
Parent terms: is a autosomal dominant disease; is a autoimmune lymphoproliferative syndrome
